Organism: Caenorhabditis elegans
Source: WormCat

Genes (3):
- dpl-1 (Transcription factor dpl-1)
- efl-1 (E2F/DP family winged-helix DNA-binding domain-containing protein)
- lin-35 (Retinoblastoma-like protein homolog lin-35)

Category: Cell cycle: transcriptional regulator
